Phenotype: normal protein localization to heterochromatin at centromere inner repeat
Species: Schizosaccharomyces pombe
Database: PomBase single-locus phenotype annotations
Description: A cell phenotype observed in the vegetative growth phase of the life cycle in which the localization of a protein to chromatin at the centromere inner repeat regions is normal (i.e. indistinguishable from wild type).
Identifier: FYPO:0005080
Synonyms: normal protein localisation to chromatin at centromere inner repeat; normal protein localization to chromatin at centromere imr; normal protein localization to chromatin at centromere inner repeat during vegetative growth
Parent terms: is a normal protein localization to centromeric heterochromatin

Genes whose perturbation gives this phenotype (3):
- rpt4 (proteasome regulatory subunit Rpt4): rpt4-1 (amino_acid_mutation, Not assayed or wild type, Chromatin immunoprecipitation experiment) PMID:29214404
- cbp1 (ARS-binding protein Cbp1): cbp1delta (deletion, Chromatin immunoprecipitation experiment) PMID:30155942
- clr4 (histone lysine H3-K9 methyltransferase (Suv39) Clr4): clr4delta (deletion, Chromatin immunoprecipitation experiment) PMID:21151114
